Organism: Drosophila melanogaster
Source: GTRD 18.06
Method: at least one ChIP-seq meta-cluster of the factor in the promoter, -1000 to +100 bp from the transcription start site

Bound genes (381):
yin, klar, asRNA:CR45682, nw, CG5541, CG1785, Chs2, Nuak, CG17896, CG6415, capu, lncRNA:CR44498, Sodh2, tutl, Ets96B, GNBP3, CG4294, Dic1, FBgn0003328, scrt, CG12316, IntS4, tRNA:Met-CAT-1-2, sea, Atf3,
Gs2, Src64B, Vlet, CG17778, tRNA:iMet-CAT-2-1, CG17982, CG16762, nebu, lncRNA:CR44222, CG5973, CG32767, CG42815, sloth2, spidey, MED15, sff, CG15747, Chchd2, Rok, CG5171, ph-p, cpo, MICAL-like, CG7627, CG43347,
lncRNA:CR44503, PIG-G, lncRNA:CR44589, Gdap2, CG10660, pigs, CG12643, fray, CG13101, p53, Mgstl, Rme-8, CG33116, Dpit47, sol, CG10165, TRAM, Treh, out, CG1236, sloth1, Rsbp15, CG7737, mars, CG13921,
ph-d, rgn, Mur2B, CG1142, CG14100, CG7330, CG10555, bib, Mer, Sou, CG31174, CG4297, tty, snoRNA:Psi28S-1175a, CG6592, lncRNA:CR44700, CG2100, by, Ent2, CG2246, RpS14b, asRNA:CR46005, Hs3st-A, dpr14, ppk11,
msi, CG2258, Hr51, bbg, Ptpmeg, stops, Amun, CG2930, sgg, fws, SLC5A11, AsnS, Ca-alpha1T, Cad96Cb, l(2)k01209, Argk1, CG15784, Reph, lncRNA:CR44810, X11Lbeta, RpS28b, Gprk2, CG31871, PHDP, fliI,
CG13501, dnc, Cht7, CG4991, CG8079, asRNA:CR44065, CG4766, CAP, prtp, PGRP-LB, Reg-5, asRNA:CR44892, Lamtor3, PNPase, Irbp, CG14965, CG31145, swa, Nrx-1, CG1635, CG31431, Mad, CG7694, CG7601, Fs,
CG3552, CG1607, Lmpt, CG5254, Sox100B, CG4586, px, RapGAP1, lncRNA:CR43859, wake, CG8892, Elp6, Rdh, ND-ASHI, CG45064, Gr32a, lncRNA:CR43287, CG45065, pico, CG9522, CG3777, FBgn0036999, FBgn0021818, Fmo-2, CG32115,
CG16700, CG15894, CG16956, lncRNA:CR42794, Orct, Hexo2, GILT2, Duox, Ucp4A, mei-41, imd, CG5098, Moe, Tsp5D, CG34417, CG1907, CG17075, FBgn0050497, Idua, Fhos, brwl, bif, Setd3, Ugt35D1, lncRNA:CR31840,
E(spl)mdelta-HLH, tRNA:Glu-CTC-3-1, goe, CG15927, Tcs5, dl, mir-9378, Obp99b, CG45087, nej, AANATL7, CG42784, lncRNA:CR43399, CG1602, Fbxl4, RpS5a, OtopLa, lncRNA:CR34335, CG30411, CG8034, pod1, Pepck1, CG33080, RpS19a, ds,
magu, CG9471, aru, Tina-1, Apoltp, Dys, RhoGAP16F, mgl, svr, CG4829, Adsl, peng, CG4467, CHMP2B, pbl, RpS15Aa, orb2, NimC4, CG5611, Tob, CG15646, Trmt6, Ugalt, CG5805, moody,
Nepl19, org-1, snoRNA:Me28S-G2173, Kah, CG34056, Best2, t-cup, lncRNA:CR44619, rdgC, Dp1, Sarm, tyn, Lip4, Adgf-A2, CG8142, lncRNA:CR43949, Kank, CG32182, CG43850, bgcn, RpS16, bbx, Sptr, lncRNA:CR44651, lncRNA:CR44723,
lncRNA:CR44149, CG43069, PIG-L, Elp5, CG32267, Lpin, FBgn0028336, Gbs-76A, MFS10, ben, asRNA:CR44429, prage, scaRNA:MeU5-C46, CG32137, chb, Dus2, sdt, dlg1, Hmt4-20, CG14207, l(1)G0320, CG4161, CG43901, CG5757, CG14968,
mRpL41, toc, CBP, Ptpmeg2, asRNA:CR45108, Alg3, amon, AnxB10, RIC-3, Vha100-2, psidin, PAN3, Gcn2, CG5335, CG18128, CG15628, Cyp310a1, Gapdh2, Ac78C, CG10301, chif, Mtl, aralar1, rpr, CG11267,
CIA30, CG6770, CG42268, Ten-a, eIF2Bbeta, CG4496, CG3348, Svil, CG18622, Tsp29Fb, Pde6, Hsp83, CG43783, CG9981, CG8419, asRNA:CR43257, wrd, tRNA:Gln-TTG-2-1, Rdh1, Mal-A5, FBgn0086031, Sk2, snoRNA:Irbp-a, Ubr3, Jheh3,
CG2004, Karl, CG1275, Sgt, CG9801, sm, sls, CG10527, ASPP, FBgn0266526, CG34126, asRNA:CR44512, gce, spri, NK7.1, lncRNA:CR42657, ppk16, CG4860, Btk, E23, SkpA, CG3437, MYPT-75D, TH1, FBgn0040813,
Nepl20, cm, stumps, CR15345, nord, mgr

Factor: CG9727 (uncharacterized protein)
